Organism: Homo sapiens
Source: Harmonizome dataset GO Molecular Function Annotations 2015
Set type: molecular function

Genes (239):
MYOG, ETV4, MBD2, CEBPZ, TCF3, NFATC4, GCFC2, PAX5, CEBPA, TXK, SMARCD2, CEBPE, NFIC, AEBP2, ELK3, RAX, FLI1, CREB3, BCL11B, MEF2C, NR1H2, SIX1, NR6A1, SMARCB1, SMAD2,
NEUROD1, ONECUT2, MESP1, HNRNPC, DDIT3, ETV1, NRF1, CREB1, NPAS4, ZNF395, MYBL1, RFX7, USF2, NFKB2, BATF3, KDM6A, NEUROG3, DDN, ZNF746, ELF1, RFX8, SMAD4, ELF3, TCF12, FOXP2,
MUC1, NR5A2, CHD4, FOXA2, MKX, EHF, MYPOP, TGIF1, ELF4, DLX4, MYBL2, HHEX, SPI1, IRF4, RBPJ, TBX2, NR3C1, GCM1, JUN, SREBF2, MBD3, PHOX2B, MEOX2, ZIC3, MYB,
HSF1, CRX, NOBOX, RFX2, NKX6-1, CTCF, POU4F3, RFX3, CC2D1A, AR, POU1F1, NFIA, ATF4, AKNA, FOXP4, CEBPB, LEF1, ZNF281, ZGPAT, RELA, ETV6, JUND, SMAD6, NFATC2, ELK1,
ARID3B, DLX5, EGR2, CTCFL, NR1H4, SOX10, MYC, HOXC11, SMARCC2, GLI3, ZSCAN21, ZKSCAN3, SOX18, FEZF1, PBX1, NRL, MYOD1, ZNF639, RUNX2, FOXI1, PER1, TP73, NACC2, SMARCC1, MEIS2,
MIXL1, MED1, PRDM1, NKX2-5, RFX6, FOXD1, ATF3, SMARCA4, GABPA, ZNF219, PLAG1, CDX4, NFE2L3, FOXK2, ZNF536, NR1D1, GATA4, FOXJ2, ZNF217, PAXBP1, IRF1, PAX2, PDX1, GATA1, SMARCE1,
JUNB, TCF4, CARF, ESRRA, BCL11A, ATOH1, NFAT5, ASCL1, FUBP3, H2AZ1, NKX2-8, E2F8, MEIS1, MXD1, TBXT, MITF, MSX2, HDAC2, ETS2, GZF1, GATAD2B, MYF6, AGO1, OVOL1, RFX5,
HOXA7, CEBPD, HOXA10, HAND1, FEZF2, STAT1, KLF5, NFATC3, TFAP4, SMAD1, HDAC1, SRF, NKX3-2, HNRNPK, TBX3, TFAM, DPF2, GLIS3, PITX2, NFIB, ACTB, PRDM5, ACTL6A, PGR, PITX1,
GRHL1, PPARA, MTA2, MEF2A, ESR1, GSX1, SMAD3, CREB3L2, POU4F2, SKIL, BHLHE41, ZNF148, TFAP2A, SP1, HOXA5, CLOCK, RBPJL, YBX1, ETV2, POU2F3, OTX2, MTF1, PITX3, MYF5, RBBP4,
EN1, CC2D1B, INSM1, NEUROD6, ASCL2, RFX1, OTX1, RFX4, PAX6, MZF1, E2F4, MEOX1, TCF7L2, IFI16

Gene list: rna polymerase ii core promoter proximal region sequence-specific dna binding
Interacting selectively and non-covalently with a sequence of DNA that is in cis with and relatively close to a core promoter for RNA polymerase II. (Gene Ontology, GO_0000978)
Link: http://amigo.geneontology.org/amigo/term/GO:0000978
